# regulation of TORC1 signaling

Organism: Dictyostelium discoideum
Source: Gene Ontology annotations
Aspect: biological process
Evidence codes: IBA biological aspect of ancestor

Any process that modulates the frequency, rate or extent of TORC1 signaling.

Genes annotated directly (1):
- DDB_G0268820 (hypothetical protein): involved in, IBA

Further genes annotated to more specific terms (18):
- mapbpip (hypothetical protein)
- ragA (Ras-related GTP-binding protein)
- DDB_G0281111 (hypothetical protein)
- DDB_G0280527 (RapGAP/RanGAP domain-containing protein)
- DDB_G0277257 (hypothetical protein)
- DDB_G0283567 (hypothetical protein)
- DDB_G0280947 (UPF0171 family protein)
- DDB_G0292056 (hypothetical protein)
- DDB_G0304683 (hypothetical protein)
- DDB_G0280247 (hypothetical protein)
- DDB_G0274833 (hypothetical protein)
- DDB_G0271288 (NPR2 family protein)
- DDB_G0279427 (sestrin-like protein)
- DDB_G0279099 (DEP domain containing protein)
- ragC (Ras-related GTP-binding protein)
- DDB_G0276057 (UBA domain-containing protein)
- DDB_G0272696 (hypothetical protein)
- wdr24 (WD40 repeat-containing protein)

Identifier: GO:1903432
Synonyms: regulation of TORC1 signal transduction
Parent terms: is a regulation of TOR signaling
Regulates: regulates TORC1 signaling
Child terms with annotated genes: negative regulation of TORC1 signaling (7); positive regulation of TORC1 signaling (11)
